Long QT Syndrome 3/6
Rattus norvegicus, Rat Genome Database disease ontology annotations

Identifier: DOID:9002643
Synonyms: LONG QT SYNDROME 3/6, DIGENIC; LQT3/6, DIGENIC
Parent terms: is a long QT syndrome
Evidence codes: ISO sequence orthology

Genes annotated directly (1):
- Scn5a (sodium voltage-gated channel alpha subunit 5): ISO from ClinVar PMID:10200053
